re-entry into mitotic cell cycle after pheromone arrest
Aspergillus nidulans FGSC A4, Gene Ontology annotations

The resumption of the mitotic cell division cycle by pheromone-arrested cells that have not mated. An example of this process is found in Saccharomyces cerevisiae.

Identifier: GO:0000321
Parent terms: is a re-entry into mitotic cell cycle
Aspect: biological process
Evidence codes: IBA biological aspect of ancestor

Genes annotated directly (3):
- efg1: involved in, IBA
- ANIA_04632 (putative cytoplasm to vacuole targeting Vps64): involved in, IBA
- ANIA_07686 (FHA domain protein): involved in, IBA
